Organism: Drosophila melanogaster
Source: Alliance of Genome Resources disease annotations
Evidence codes: IEA electronic annotation

Associated genes (10):
- Xbp1 (X box binding protein-1): marker via orthology, IEA based on Xbp1 (Rno)
- Ald2 (Aldolase 2): marker via orthology, IEA based on Aldoc (Rno)
- Ald1 (Aldolase 1): marker via orthology, IEA based on Aldoc (Rno)
- SerT (Serotonin transporter): marker via orthology, IEA based on Slc6a4 (Rno)
- eIF2A (eukaryotic translation initiation factor 2A): marker via orthology, IEA based on Eif2a (Rno)
- crc (cryptocephal): marker via orthology, IEA based on Atf4 (Rno)
- Atf6 (Atf6): marker via orthology, IEA based on Atf6 (Rno)
- bbg (big bang): marker via orthology, IEA based on Il16 (Rno)
- Parp1 (Poly-(ADP-ribose) polymerase 1): marker via orthology, IEA based on Parp1 (Rno)
- Parg (Poly(ADP-ribose) glycohydrolase): marker via orthology, IEA based on Parg (Rno)

Disease: borna disease
A viral infectious disease that results in infection, which affects dopaminergic neurotransmission located in central nervous system, has material basis in Borna disease virus (Orthobornavirus bornaense), which is transmitted by contact with infected oronasal secretions. The infection has symptom mood disturbances, has symptom behaviour disturbances, has symptom cognitive disturbances, has symptom neurologic disturbances, and has symptom movement impairment.
Identifier: DOID:5154
Synonyms: enzootic encephalomyelitis
Parent terms: is a Central Nervous System Infections; is a Animal Diseases; is a Mononegavirales Infections
